# IKZF1-21737484-HCT116-HUMAN

Organism: Homo sapiens
Source: Harmonizome dataset ChEA Transcription Factor Binding Site Profiles
Set type: transcription factor binding site profile
Association: gene-transcription factor binding site profile associations from low-throughput or high-throughput transcription factor functional studies
Measurement: association by data aggregation

Genes (143):
ADAMTS9, AIF1, AKR1E2, ANOS1, ARHGAP30, ARHGEF3, ATP1A4, ATP2B4, ATP6V0B, B3GALT4, BMP1, C3orf36, CACNG8, CALD1, CALN1, CAMK2A, CAPN12, CCR6, CDRT4, CDS1, CGGBP1, CHRAC1, CHRND, CLCN2, COCH,
COL18A1-AS1, CRYBA2, CTNS, CTTNBP2, CYP26B1, DCHS2, DDX51, DNAAF11, DNAJC10, EFCAB12, EGR1, EMILIN3, ENO2, EPHA10, ERC2, FAM43A, FTSJ1, FXYD6, GABBR1, GDF10, GPR101, GPX3, GPX7, GRIN2C, GRM2,
GTF2I, GUCA2A, HCN2, HES7, HIGD1A, HIRIP3, HTR4, IKBKB, IL6R, INCA1, INKA2, IRF5, IRX1, KCNC3, KCNJ14, KCNK2, KCNK4, KCNN2, KDM3A, KHNYN, KMT5C, KRT7, L1CAM, LCA5, LCT,
LHX2, LMAN1L, LY6G5B, MARK2, MEGF11, MEIS2, MRPS14, MTCH1, MUC4, NFKBIE, NHLH1, NISCH, NLGN3, NPR1, PADI3, PCNP, PDGFRB, PGD, PHC2, PITPNM1, PLXDC2, PMF1, POU2F2, PPP1R3B, PPT2,
PRDM12, PRKAR2B, PRKCD, PRKCG, PTCHD1, PTGIR, PTH1R, PTPN18, PTPN6, RAB11A, RAB23, RAET1L, RBP1, RFT1, RGS7, RIPK2, RPL35A, RRM2, RUNX3, SCUBE3, SH3BP1, SIGLEC6, SLC18A3, SLC1A4, SLC25A35,
SLC39A4, SLC4A2, SLC4A3, SLC52A2, SNCA, SOCS5, SORBS3, SPIB, SSC4D, TMEM92, TP53I13, TRPV2, TUBB, WNK3, ZCCHC24, ZNF347, ZNF839, ZSWIM8

Study: PMID:21737484
